GO term: poly-ADP-D-ribose modification-dependent protein binding
Species: Rattus norvegicus
Database: Gene Ontology annotations
Description: Binding to a protein upon poly-ADP-ribosylation of the target protein.
Identifier: GO:0160004
Parent terms: is a ADP-D-ribose modification-dependent protein binding
Aspect: molecular function
Evidence codes: IEA electronic annotation; ISO sequence orthology

Genes annotated directly (4):
- Cgas (cyclic GMP-AMP synthase): enables, IEA; ISO
- Htatsf1 (HIV-1 Tat specific factor 1): enables, IEA; ISO
- Parp2 (poly (ADP-ribose) polymerase 2): enables, ISO
- Chd1l (chromodomain helicase DNA binding protein 1-like): enables, IEA; ISO
